ASB10 (Homo sapiens): relations recorded in curated interaction databases

ASB10 interacts with AGR3 (IntAct/BioGRID) [PMID 21988832]; ANTXR1 (BioGRID) [PMID 34285210]; AP1G1 (BioGRID) [PMID 24337577]; ARFGAP1 (IntAct/BioGRID) [PMID 21988832]; ARL1 (BioGRID) [PMID 24337577]; CPVL (BioGRID) [PMID 24337577]; CUL5 (BioGRID) [PMID 24337577]; EEF1A2 (BioGRID) [PMID 33961781]; ELOB (BioGRID) [PMID 24337577]; ELOC (BioGRID) [PMID 24337577]; EMD (BioGRID) [PMID 24337577]; HIF1AN (IntAct/BioGRID) [PMID 28514442, 33961781]; HSPA1A (BioGRID) [PMID 23901248, 24337577]; HSPA1B (BioGRID) [PMID 23901248, 24337577]; HSPA7 (BioGRID) [PMID 23901248, 24337577]; HSPB1 (BioGRID) [PMID 24337577]; KDM1A (IntAct/BioGRID) [PMID 23455924]; LCN2 (IntAct/BioGRID) [PMID 32296183]; MEOX2 (BioGRID) [PMID 32296183]; MRPL23 (IntAct/BioGRID) [PMID 21988832]; PGAM5 (BioGRID) [PMID 24337577]; POLD2 (BioGRID) [PMID 33961781]; PSMA4 (BioGRID) [PMID 23901248]; RNF7 (BioGRID) [PMID 24337577]; RPL38 (BioGRID) [PMID 24337577].
ASB10 interacts with RPS10 (BioGRID) [PMID 24337577]; SLC25A1 (BioGRID) [PMID 24337577]; SLC25A3 (BioGRID) [PMID 24337577]; SLC25A5 (BioGRID) [PMID 24337577]; STUB1 (BioGRID) [PMID 24337577]; THAP12 (IntAct/BioGRID) [PMID 28514442, 33961781]; TUBB6 (BioGRID) [PMID 24337577]; TUFM (BioGRID) [PMID 24337577]; UBC (BioGRID) [PMID 24337577].